# WAY-358464

Organism: Homo sapiens
Source: Probes & Drugs

Targets (5):
- ALDH1A1 (aldehyde dehydrogenase 1 family member A1): biochemical pActivity 5.0
- DNAB: biochemical pActivity 4.75
- KDM4E (lysine demethylase 4E): biochemical pActivity 4.55
- RAD51 (RAD51 recombinase): biochemical pActivity 5.72
- RORC (RAR related orphan receptor C): biochemical pActivity 5.08
